nucleotidase activity (GO:0008252)
Homo sapiens, miEAA, GO Annotations indirect mature

microRNAs (12):
- hsa-miR-18a-3p
- hsa-miR-192-5p
- hsa-miR-215-5p
- hsa-miR-2861
- hsa-miR-320a-3p
- hsa-miR-3667-3p
- hsa-miR-4265
- hsa-miR-4296
- hsa-miR-4322
- hsa-miR-4763-5p
- hsa-miR-6886-3p
- hsa-miR-938
